# oligosaccharyl transferase activity

Organism: Nakaseomyces glabratus CBS 138
Source: Gene Ontology annotations
Aspect: molecular function
Evidence codes: IEA electronic annotation

Catalysis of the transfer of a oligosaccharyl group to an acceptor molecule, typically another carbohydrate or a lipid.

Genes annotated directly (1):
- CAGL0A00209g: enables, IEA

Identifier: GO:0004576
Synonyms: oligosaccharide transferase activity
Parent terms: is a hexosyltransferase activity
Child terms with annotated genes: dolichyl-diphosphooligosaccharide-protein glycotransferase activity (1)
